Cell type: Inflammation, Kidney
Species: Mus musculus
Database: singleCellBase
Papers: Only Hyperuricemia with Crystalluria, but not Asymptomatic Hyperuricemia, Drives Progression of Chronic Kidney Disease
Tissue: Kidney

Markers, PMID 32938648 (3):
- Stat3 (signal transducer and activator of transcription 3)
- Jak1 (Janus kinase 1)
- I16ra
